Set: ABpl(WBbt:0006571)
Species: Caenorhabditis elegans
Database: WormEnrichr library Anatomic Associations WormBase 2018
Set type: genes associated with an anatomical structure

Genes (10):
mes-3 ten-1 mom-2 ftt-2 nhr-2 sun-1 inx-3 scc-1 plp-1 mrg-1
